Organism: Xenopus tropicalis
Source: Alliance of Genome Resources disease annotations
Evidence codes: IEA electronic annotation

Associated genes (2):
- myh3 (myosin, heavy chain 3, skeletal muscle, embryonic): implicated via orthology, IEA based on MYH8 (Hsa)
- prkar1a (protein kinase cAMP-dependent type I regulatory subunit alpha): implicated via orthology, IEA based on PRKAR1A (Hsa), Prkar1a (Mmu)

Disease: Carney complex
A syndrome characterized by myxomas, spotty pigmentation of the skin and endocrine overactivity.
Identifier: DOID:0050471
Synonyms: CAR; Carney complex, type 1; Carney complex, type 2; Carney complex, type I; Carney complex, type II; Carney Myxoma Endocrine Complex
Parent terms: is a autosomal dominant disease; is a syndrome; is a Skin Abnormalities; is a Myxoma; is a Multiple Abnormalities
